# congenital myopathy 10A

Organism: Mus musculus
Source: Alliance of Genome Resources disease annotations
Evidence codes: IEA electronic annotation

A congenital myopathy characterized by proximal and generalized muscle weakness, respiratory difficulties, joint contractures, and scoliosis that has material basis in homozygous or compound heterozygous mutation in MEGF10 on chromosome 5q23.2.

Associated genes (1):
- Megf10 (multiple EGF-like-domains 10): implicated via orthology, IEA based on MEGF10 (Hsa)

Identifier: DOID:0111333
Synonyms: CMYO10A; CMYP10A; congenital myopathy 10A, severe variant; early-onset myopathy-areflexia-respiratory distress-dysphagia syndrome; EMARDD; MEGF10-related myopathy
Parent terms: is a autosomal recessive disease; is a congenital myopathy; is a Deglutition Disorders; is a Respiration Disorders; is a Abnormal Reflexes
